osteoclast differentiation
Danio rerio, Gene Ontology annotations

The process in which a relatively unspecialized monocyte acquires the specialized features of an osteoclast. An osteoclast is a specialized phagocytic cell associated with the absorption and removal of the mineralized matrix of bone tissue.

Identifier: GO:0030316
Synonyms: osteoclast cell differentiation
Parent terms: is a myeloid leukocyte differentiation
Child terms with annotated genes: osteoclast development (2); multinuclear osteoclast differentiation (2)
Aspect: biological process
Evidence codes: IBA biological aspect of ancestor; IEA electronic annotation; ISS sequence or structural similarity

Genes annotated directly (5):
- gpr183a (G protein-coupled receptor 183a): involved in, ISS
- tyrobp (transmembrane immune signaling adaptor TYROBP): involved in, IEA
- csf1ra (colony stimulating factor 1 receptor, a): involved in, IBA
- csf1rb (colony stimulating factor 1 receptor, b): involved in, IBA
- efna2a (ephrin A2a): involved in, IBA

Further genes annotated to more specific terms (3):
spi1b, tcta, tnfrsf11a
